Organism: Homo sapiens
Source: Enrichr library Enrichr Libraries Most Popular Genes
Set type: genes that appear most often in gene set libraries or data types
Resource: http://amp.pharm.mssm.edu/Enrichr

Genes (100):
- ADAM17 (ADAM metallopeptidase domain 17)
- AHR (aryl hydrocarbon receptor)
- ANK1 (ankyrin 1)
- APC (APC regulator of Wnt signaling pathway)
- APOE (apolipoprotein E)
- ATP7A (ATPase copper transporting alpha)
- BCL2 (BCL2 apoptosis regulator)
- BMAL1 (basic helix-loop-helix ARNT like 1)
- BMP4 (bone morphogenetic protein 4)
- CACNA1A (calcium voltage-gated channel subunit alpha1 A)
- CAV1 (caveolin 1)
- CHD7 (chromodomain helicase DNA binding protein 7)
- CHUK (component of inhibitor of nuclear factor kappa B kinase complex)
- COL1A1 (collagen type I alpha 1 chain)
- COL2A1 (collagen type II alpha 1 chain)
- CREBBP (CREB binding lysine acetyltransferase)
- CSF1 (colony stimulating factor 1)
- CTNNB1 (catenin beta 1)
- CYP19A1 (cytochrome P450 family 19 subfamily A member 1)
- DLX5 (distal-less homeobox 5)
- DMD (dystrophin)
- DRD2 (dopamine receptor D2)
- EGFR (epidermal growth factor receptor)
- ESR1 (estrogen receptor 1)
- FAS (Fas cell surface death receptor)
- FBN1 (fibrillin 1)
- FGF10 (fibroblast growth factor 10)
- FGFR1 (fibroblast growth factor receptor 1)
- FGFR2 (fibroblast growth factor receptor 2)
- FGFR3 (fibroblast growth factor receptor 3)
- FOXC1 (forkhead box C1)
- FOXN1 (forkhead box N1)
- FOXP3 (forkhead box P3)
- FSHR (follicle stimulating hormone receptor)
- GHR (growth hormone receptor)
- GJA1 (gap junction protein alpha 1)
- GLI3 (GLI family zinc finger 3)
- GNAS (GNAS complex locus)
- GRID2 (glutamate ionotropic receptor delta type subunit 2)
- HPRT1 (hypoxanthine phosphoribosyltransferase 1)
- HSPG2 (heparan sulfate proteoglycan 2)
- HTT (huntingtin)
- IFNG (interferon gamma)
- IKZF1 (IKAROS family zinc finger 1)
- IL10 (interleukin 10)
- IL6 (interleukin 6)
- IL6ST (interleukin 6 cytokine family signal transducer)
- KISS1R (KISS1 receptor)
- KIT (KIT proto-oncogene, receptor tyrosine kinase)
- KITLG (KIT ligand)
- KL (klotho)
- LEP (leptin)
- LEPR (leptin receptor)
- LMNA (lamin A/C)
- LRP6 (LDL receptor related protein 6)
- MECP2 (methyl-CpG binding protein 2)
- MITF (melanocyte inducing transcription factor)
- MKS1 (MKS transition zone complex subunit 1)
- MMP14 (matrix metallopeptidase 14)
- NCOA3 (nuclear receptor coactivator 3)
- NFKB2 (nuclear factor kappa B subunit 2)
- NOS2 (nitric oxide synthase 2)
- NOS3 (nitric oxide synthase 3)
- NPC1 (NPC intracellular cholesterol transporter 1)
- OTX2 (orthodenticle homeobox 2)
- PAX2 (paired box 2)
- PAX6 (paired box 6)
- PHEX (phosphate regulating endopeptidase X-linked)
- PKD1 (polycystin 1, transient receptor potential channel interacting)
- PPARG (peroxisome proliferator activated receptor gamma)
- PRKAB1 (protein kinase AMP-activated non-catalytic subunit beta 1)
- PRKDC (protein kinase, DNA-activated, catalytic subunit)
- PSAP (prosaposin)
- PTGS2 (prostaglandin-endoperoxide synthase 2)
- PTPN11 (protein tyrosine phosphatase non-receptor type 11)
- PTPN6 (protein tyrosine phosphatase non-receptor type 6)
- PTPRC (protein tyrosine phosphatase receptor type C)
- RAF1 (Raf-1 proto-oncogene, serine/threonine kinase)
- RELB (RELB proto-oncogene, NF-kB subunit)
- ROR2 (ROR family WNT receptor 2)
- RPL38 (ribosomal protein L38)
- RUNX2 (RUNX family transcription factor 2)
- SGPL1 (sphingosine-1-phosphate lyase 1)
- SHH (sonic hedgehog signaling molecule)
- SIRT1 (sirtuin 1)
- SIX1 (SIX homeobox 1)
- SOD2 (superoxide dismutase 2)
- SPTA1 (spectrin alpha, erythrocytic 1)
- TBX1 (T-box transcription factor 1)
- THRA (thyroid hormone receptor alpha)
- THUMPD3-AS1 (THUMPD3 antisense RNA 1)
- TLR2 (toll like receptor 2)
- TLR4 (toll like receptor 4)
- TNF (tumor necrosis factor)
- TP53 (tumor protein p53)
- TP63 (tumor protein p63)
- VANGL2 (VANGL planar cell polarity protein 2)
- VEGFA (vascular endothelial growth factor A)
- ZEB1 (zinc finger E-box binding homeobox 1)
- ZIC3 (Zic family zinc finger 3)

Gene list: MGI Mammalian Phenotype 2017
